negative regulation of neuron remodeling
Mus musculus, Gene Ontology annotations

Any process that stops, prevents or reduces the frequency, rate or extent of neuron remodeling.

Identifier: GO:1904800
Synonyms: down regulation of neuron remodeling; down regulation of neuronal remodeling; down-regulation of neuron remodeling; down-regulation of neuronal remodeling; downregulation of neuron remodeling; downregulation of neuronal remodeling
Parent terms: is a negative regulation of neuron maturation; is a regulation of neuron remodeling
Regulates: negatively regulates neuron remodeling
Aspect: biological process
Evidence codes: ISO sequence orthology

Genes annotated directly (1):
- Bcl11a (BCL11 transcription factor A): involved in, ISO
